Nfkbia (nuclear factor of kappa light polypeptide gene enhancer in B cells inhibitor, alpha)
Mus musculus, TFLink, small- and large-scale evidence

Targets (2):
- Nfkb1 (nuclear factor of kappa light polypeptide gene enhancer in B cells 1, p105)
- Ptgs2 (prostaglandin-endoperoxide synthase 2)
